Organism: Homo sapiens
Source: GeneSigDB
Tissue: Viral
Study organism: Human
Platform: affy_U133A
Source paper: PMID 19061838, TableS6b1

Genes (23):
AASS, ABAT, ACAA2, ALDOB, C6, CFP, CLEC4M, CRP, CYB5A, CYP11A1, CYP1A2, DDT, ETFA, FAH, GCDH, GNE, IL17RA, MASP2, MTHFS, PPARGC1A, RIDA, SDS, TENM1

Signature: Viral_Cairo08_52genes
Table S6b. Overrepresented GO Terms among Genes Differently Expressed between HBs and Nontumor Livers Over-represented GO terms among downregulated genes  in HBs versus non-tumor livers.   Array count: Number of genes of the GO category in HG-U133A Affymetrix array. List count: Number of genes of the GO category in the list of differentially expressed genes between HBs and non-tumor livers (Table S3).
